Organism: Mus musculus
Source: Mouse Genome Informatics, Mammalian Phenotype annotations of single-gene genotypes

Genes whose perturbation gives this phenotype (1):
- Phox2a (paired-like homeobox 2a): Phox2a<tm1Jbr>/Phox2a<tm1Jbr> PMID:20133851

Phenotype: abnormal sublingual ganglion morphology
any structural anomaly of the small parasympathetic ganglion found anterior to the submandibular gland that provides postsynaptic fibers to the sublingual gland
Identifier: MP:0010105
Synonyms: abnormal lingual ganglion morphology
Parent terms: is a abnormal parasympathetic ganglion morphology
